PMC4534527 F1
Homo sapiens, Enrichr library PFOCR Pathways 2023

Study: PMC4534527
Set type: genes read from a pathway figure of a published paper
Resource: https://pfocr.wikipathways.org/

Genes (9):
- MYCN (MYCN proto-oncogene, bHLH transcription factor)
- GLI3 (GLI family zinc finger 3)
- GLI1 (GLI family zinc finger 1)
- SHH (sonic hedgehog signaling molecule)
- PTCH1 (patched 1)
- GLI2 (GLI family zinc finger 2)
- CCND1 (cyclin D1)
- SUFU (SUFU negative regulator of hedgehog signaling)
- SMO (smoothened, frizzled class receptor)
